Organism: Danio rerio
Source: Alliance of Genome Resources disease annotations
Evidence codes: IEA electronic annotation

Associated genes (5):
- cfh (complement factor H): implicated via orthology, IEA based on CFH (Hsa)
- cfhl1 (complement factor H like 1): implicated via orthology, IEA based on CFH (Hsa)
- cfhl2 (complement factor H like 2): implicated via orthology, IEA based on CFH (Hsa)
- ifng1 (interferon gamma 1): marker via orthology, IEA based on Ifng (Rno)
- il10 (interleukin 10): implicated via orthology, IEA based on IL10 (Hsa)

Further genes annotated to more specific terms (116):
abcb4, ace, adipoqa, adipoqb, akr1b1.1, akr1b1.2, apcs, bfb, c3a.1, c3a.2, c3a.3, c3a.4, c3a.6, c3b.1, c3b.2, cat, ccl35.1, ccl35.2, ccl38.1, ccl38.6, ccr11.1, ccr2, cd28, cd40lg, cd59a,
cfb, cfbl, col2a1a, col2a1b, cpb2, crp3, crp4, crp5, crp6, crp7, cxcl8a, cxcl8b.1, cxcl8b.3, cyp1a, dhcr7, edn1, f5, fas, hbl1, hbl2, hbl4, hmox1a, hmox1b, icam3, ifng1r,
ikbkg, il17a/f1, il17a/f3, il1b, il1fma, il21r.1, il21r.2, il23r, il4, il6, irf8, itga2.2, itga2.3, itgam.2, ly97.2, ly97.3, mbl2, mhc1uba, mhc1uma, mhc1zba, mhc1zca, mhc1zda, mhc1zea, mhc1zfa, mhc1zja,
mhc2d8.45b1, mhc2dab, mhc2dbb, mhc2dcb, mhc2dgb, mmp2, mmp9, nod2, nos2a, nos2b, pon1, proza, prozb, ptpn22, serpine1, serpinf1, si:dkey-78a14.4, si:dkey-78a14.5, si:rp71-1f1.5, slc11a2, sod1, stat3, stat4, tgfb1a, tgfb1b,
thbd, tlr2, tlr3, tlr4ba, tnfa, tnfb, tnfrsf1a, vdra, vdrb, vegfaa, vegfab, vim, viml, vwf, zgc:101040, zgc:103601

Disease: panuveitis
An uveitis that is characterized by inflammation of all layers of the uvea (middle layer) of the eye, which includes the iris, ciliary body, and choroid.
Identifier: DOID:12030
Synonyms: diffuse uveitis
Parent terms: is a uveitis
Child terms with annotated genes: sympathetic ophthalmia (5); posterior uveitis (25); anterior uveitis (116)
